Organism: Homo sapiens
Source: Probes & Drugs

Targets (5):
- RORC (RAR related orphan receptor C): biochemical pActivity 5.2
- KDM4E (lysine demethylase 4E): biochemical pActivity 4.55
- AMPC: biochemical pActivity 6.15
- MAP4K1 (mitogen-activated protein kinase kinase kinase kinase 1): biochemical pActivity 8.28
- HPGD (15-hydroxyprostaglandin dehydrogenase): biochemical pActivity 4.75

Compound: CL-57130
